# arthrogryposis multiplex congenita-4

Organism: Drosophila melanogaster
Source: Alliance of Genome Resources disease annotations
Evidence codes: IEA electronic annotation

An arthrogryposis multiplex congenita that has material basis in homozygous mutation in the SCYL2 gene on chromosome 12q23.

Associated genes (1):
- CG1951 (uncharacterized protein): implicated via orthology, IEA based on SCYL2 (Hsa)

Identifier: DOID:0080980
Synonyms: AMC4; AMCNACC; neurogenic arthrogryposis multiplex congenita 4 with agenesis of the corpus callosum; neurogenic arthrogryposis multiplex congenita with agenesis of the corpus callosum; SCYL2-RELATED DISORDER; Zain syndrome
Parent terms: is a arthrogryposis multiplex congenita
